Disease: Hyperostosis Cranialis Interna
Species: Rattus norvegicus
Database: Rat Genome Database disease ontology annotations
Identifier: DOID:9005053
Parent terms: is a hyperostosis; is a osteosclerosis
Evidence codes: ISO sequence orthology

Genes annotated directly (1):
- Slc39a14 (solute carrier family 39 member 14): ISO from OMIM; ISO from ClinVar PMID:25741868
